Organism: Homo sapiens
Source: Harmonizome dataset Pathway Commons Protein-Protein Interactions
Set type: interacting protein
Association: protein-protein associations from low-throughput or high-throughput protein-protein interaction data
Measurement: association by data aggregation

Genes (214):
SGPL1, HGS, ATP5F1C, SFN, AP2A2, SOS2, ALK, SLC25A1, ARHGAP12, GAB1, TIMM50, AHNAK, ARHGAP20, HUNK, PIK3CA, GNB1, GAB2, PPP1CA, PKP2, TUBA4A, ELAVL1, IGF2BP1, SIRPA, SEC61A1, FAU,
CD2AP, VAPA, DNAJB8, PIK3CB, SLIRP, STAMBP, GNB4, SLC25A6, HSPA2, SSR1, DNAJB2, HSP90AB1, UBE4B, STAT3, CSTA, NRF1, GNB3, YWHAB, HNRNPH2, SHC2, ATP2A3, BCR, CDC42, PIK3C2B, H4C6,
TSG101, NQO2, CBLB, WIPF2, S100A8, TEC, TIMM21, HSPA9, PDGFRB, MYH9, UBASH3B, ATP2A2, S100A16, DNAJA2, PPP2CA, KDELR2, ARAP1, PSTPIP2, TUBA1A, FRS2, LTK, TMEM33, ANO5, DHCR7, YWHAH,
GPS1, EPS15L1, ACSL3, SPINDOC, SOS1, IRS1, EGFR, VAPB, DNAJA1, MMP14, NELL1, THEM6, PTPN18, WASL, SUSD1, HSP90AA1, DNM1, PIK3R1, ARHGEF5, TAB1, TFRC, GFAP, HNRNPA2B1, DNM3, YWHAQ,
FABP5, HSPA5, SH3PXD2A, ATP5F1A, MYCBP, PTPN12, PIK3R2, MYL12A, S100A14, PPM1B, ASAP2, PLCG1, GAREM1, RBBP6, ATP1A1, PPP2CB, SLC25A3, ASAP1, MYL12B, WIPF3, CSRP1, ACTBL2, ENGASE, CTTN, MAP4K3,
PTPN11, CDC37, YWHAE, SLAIN2, WDR44, PTPRJ, AP2A1, PIK3AP1, PHB2, ATAD3A, NEFH, ANXA2, SLC3A2, MGST1, PKDREJ, SYNJ1, RPS2, GNB2, WDR77, HACD3, SNX18, ERBB3, CHEK1, VAV3, CCT3,
GAREM2, NCKAP1, COXFA4, INPPL1, KIRREL1, GIT1, ERBB2, SLC25A13, GGCT, IRS4, LRPPRC, SH3PXD2B, ODR4, TNFAIP2, PPP2R1A, RAB7A, PTPRA, AP2M1, HACL2, DIAPH1, AGER, WIPF1, CSK, PPP5C, AXL,
SH2D5, HSPA8, CAVIN1, RPS4X, SLC25A5, SHC1, RPS18, PRSS3, ELMO2, TTYH2, DNAJC10, POTEKP, SPTBN4, YWHAG, MAP4K5, GRB2, SLC39A7, DNM2, S100A9, DOCK4, MASP1, TUFM, PIK3R3, NISCH, HSPA1L,
KHDRBS1, CBL, AP2B1, YWHAZ, DNAJB6, WDR6, PHB1, RADIL, FGD6, DOCK5, CANX, IRS2, DNAJB11, PPP1CC

Gene set: ERRFI1
ERBB receptor feedback inhibitor 1. ERRFI1 is a cytoplasmic protein whose expression is upregulated with cell growth (Wick et al., 1995 [PubMed 7641805]). It shares significant homology with the protein product of rat gene-33, which is induced during cell stress and mediates cell signaling (Makkinje et al., 2000 [PubMed 10749885]; Fiorentino et al., 2000 [PubMed 11003669]).[supplied by OMIM, Mar 2008] (NCBI Entrez Gene Database, 54206)
Link: http://www.ncbi.nlm.nih.gov/gene/54206
